Organism: Homo sapiens
Source: Harmonizome dataset GeneSigDB Published Gene Signatures
Set type: PubMedID
Association: gene-PubMedID associations by PubMedID of publication reporting gene signature
Measurement: association by data aggregation

Genes (102):
ABHD4 ADAM23 ADARB1 AHCY AREG ATL1 BAG2 BEST3 BMI1 BTBD3 C1QBP CACNA2D2 CACNA2D4 CARD11 CCNJ CDHR3 CDKN2A CFAP92 CLEC2B CNKSR2 COBLL1 COL9A1 CPNE8 CSMD1 CYB5R2
DHX33 DNAJC1 DNAJC5 DNTT DTX3 FAM110C FNBP1L GNG11 GOLGA8B GOLGA8IP HMGA1 HOXA2 HOXA3 HOXA4 HOXA5 HOXB9 IFTAP IGF1R IGLC2 IGLL3P IGLL5 IL12RB2 JAG1 JCHAIN KHDRBS3
KIF21B KLF11 KLF8 LDHB LHFPL6 LINC00173 LTK MLLT3 MOCS2 MYC NADK2 NEK6 NFATC4 NOP16 NPM1 NPM3 NUDT5 OCIAD2 PABPC4 PAK1IP1 PBX3 PIP4K2C PLCB4 PLEKHG4B RAB11FIP4
REN RPP40 RUBCNL RUNX2 S100A16 SCN3A SERPINE1 SH3PXD2A SNORA74A SNX30 SPON2 SUPT3H SYNGR1 TBC1D16 TBL1X TCF4 TFAP2C TGFA TMEM64 TMF1 TNFRSF14 TNFRSF18 TPD52L2 ZAP70 ZBP1
ZNF101 ZNF521

Set: 20032505-TableS8
Study: PMID:20032505
Link: http://genesigdb.org/genesigdb/signaturedetail.jsp?signatureId=20032505-TableS8
